GO term: ATP-dependent chromatin remodeler activity
Species: Candidozyma auris
Database: Gene Ontology annotations
Description: An activity, driven by ATP hydrolysis, that modulates the contacts between histones and DNA, resulting in a change in chromosome architecture within the nucleosomal array, leading to chromatin remodeling.
Identifier: GO:0140658
Synonyms: ATP hydrolysis-dependent chromatin remodeler activity; ATP-dependent chromatin remodeller activity; ATPase-dependent chromatin remodeler activity
Parent terms: is a ATP-dependent activity, acting on DNA
Child terms with annotated genes: ATP-dependent histone chaperone activity (3)
Aspect: molecular function
Evidence codes: IEA electronic annotation

Genes annotated directly: enables, IEA (14):
- B9J08_001898
- B9J08_000364
- B9J08_003535
- B9J08_002197
- B9J08_001501
- B9J08_001149
- B9J08_000488
- B9J08_003272
- B9J08_002793
- B9J08_002832
- B9J08_000045
- B9J08_003720
- B9J08_001972
- B9J08_001813

Further genes annotated to more specific terms (3):
B9J08_005370, B9J08_004401, B9J08_002946
